BAZ2B (bromodomain adjacent to zinc finger domain 2B)
Homo sapiens, ChEA3 tissue library, endocrine glands

Content: genes co-expressed with the factor in samples of this tissue

Co-expressed genes (300):
ERVW-1, CPLANE1, NOPCHAP1, ZNF471, TIGD1, RP11-124L9.2, DDHD1, B4GALNT2, BIRC6, KMT2C, ZNF91, MKRN5P, AP000769.1, AC008072.1, FBXO15, N4BP2L2, KIAA0825, HLA-DPB2, CFAP69, LCLAT1, PCM1, ANKRD20A19P, CFLAR, ADAM32, FRK,
ALMS1, AKR1B15, HTR1DP1, CAPS2, UTRN, STK33, HERC1, MACF1, RP11-255H23.2, SPTLC3, ALPK1, RP11-317B17.4, RPAP2, ZNF772, RP11-342L8.2, VPS13D, RUFY3, CHD6, LRBA, SHPRH, DOP1A, NCOR1, VPS13C, AKAP13, UBE2CP1,
SMG1P1, APOL4, SLC2A3P2, PHB1P6, USP34, AC003989.3, MON2, ARID1B, BPTF, ADGB, CCDC144A, DMXL1, SMAD2, ATP9B, FAM228B, INO80D, RP13-36G14.3, MYO9A, RALGAPA1, MYCBP2, AC104058.1, ZSCAN30, NDUFA3P2, BLTP1, BMP2KL,
AC005042.2, YBX1P3, RAB11FIP1P1, INTU, KIAA1328, KDM4C, FCRL5, RALGAPA2, TNRC6B, REL, RPL12P20, AC124312.1, GOLGB1, PHB1P2, MDN1, ODF2L, RP11-848G14.5, HDAC1P2, UBN2, SETX, RP11-98J23.1, ANKRD36, NANOGP4, EVI5, RPL17P17,
ZBTB20, RP11-749H20.3, CCDC122, NKTR, PPP1R8P1, ANKRD36B, KYNU, ZNF736, FSIP2, CCT4P2, CCDC7, OMG, UNC80, EFHC1, SMG1P5, PATJ, ZNF354B, SZT2, N4BP2, NDUFB4P6, POLR3DP1, HECTD4, TULP4, NMNAT1P1, UHRF2P1,
AC006994.1, RP4-620E11.4, ATP6V0E1P1, CTD-2553L13.7, CAPN7, SYNE2, SMG1P3, AC024560.3, FBXO25, CLASP1, RREB1, DENND4C, FER, ITSN2, POTEC, MCTP2, ZNF460, AC003989.4, AP002962.1, RP11-1264N5.1, RP11-320P11.1, RP11-106E7.1, RABGAP1L, RANBP2, ERCC6,
KMT2A, EFCAB6, FCF1P5, MTR, ZNF407, RP1-3E10.2, ALDH7A1P1, METTL21AP1, DDX3P1, RP11-289A15.1, RPS26P21, RPL21P23, CUBN, AF131215.1, CEP192, MAP3K1, RP11-274B21.1, RP11-629O1.3, NCOA2, DYNAP, RP11-201O14.2, WDR7, ZNF480, CYP3A5, RP11-95J11.1,
OTUD4P1, ACOT11, RP11-117N2.2, NBEAL1, RP5-979D14.1, BRWD1, PARP14, GAPDHP39, NBAS, NF1, AFF1, ULK4, SLC22A25, TRRAP, MIPOL1, RIMBP3, AC007312.3, SETD5, BNIP3P42, TRAPPC3L, IKZF2, RP11-114N19.5, RP11-220I1.4, DUXB, MAB21L2,
RP11-277I20.2, MDM4, ZNF483, DOCK11, CYP51A1P3, RP11-477L16.2, RP11-174F8.1, RP11-17E4.1, ITGA9, ATP1B1P1, PCDHGB9P, PPP6R3, KIAA1671, HECTD1, CCDC169, MTRFR, LRIG3, PBRM1, FARP1, RP11-231N9.1, RASEF, RP11-680L20.1, PPEF2, UBR3, COX5BP3,
VPS13A, TUT4, AC026348.1, ATXN3, ZC3H11D, DDX10P1, SPG11, KAT6B, UNC5C, RPL17P3, DNAH7, SORL1, RP5-1100E15.4, ATXN1, GGNBP1, TOGARAM1, TSGA10, BBS9, SNRPGP18, RP11-311B14.1, MPDZ, CARINH, ANKAR, PRSS48, ZNF721,
ANKRD36C, RP1-76C18.1, DICER1, TAS2R30, UGGT2, OR52B6, RP11-164H5.1, RP11-403I13.10, PTPRG, CTC-470E21.1, ZNF621, NAV2, MYORG, ATP13A4, DNM1P47, BDP1, ZNF808, RP11-731D1.1, PPP1R9A, RANBP17, CEP128, SPATA6L, KANSL1, HYDIN2, RAPGEF2,
RP11-491H9.3, SCAF8, LRIG2, RPL18P10, RP11-73M18.11, HMGN2P28, CHD9, IGF1R, ADAMTSL3, DNAH14, CCNL2P1, AFDN, HERC2, WDFY3, FGF13, CTD-2339M3.1, RDH16, RP11-677M14.6, TANC1, SPATA31G1, RP5-1041C10.3, VPS13B, NFIB, RELCH, RP11-688H10.1
